ZNF614 (zinc finger protein 614)
Homo sapiens, ChEA3 tissue library, circulatory

Content: genes co-expressed with the factor in samples of this tissue

Co-expressed genes (300):
PEX13 STRN3 STAM2 ZBTB6 ANKRD13C ZNF234 MGA SOCS6 SUDS3 ASB7 ZNF790 CUL5 METTL15 CSNK1G3 TMED2 AKAP10 ZNF518B TMEM184C ZFX SLC30A6 RNF2 RBM27 MEIS1 ZNF773 WDR43
MIOS RUFY2 TMTC3 ATL3 DCUN1D4 CEP44 PYGO1 UFL1 ATP7A ZNF639 ZNF252P KCNIP4 DNAJC3 MTR ACVR2A MDM2 SLC39A9 ZNF543 ADAM17 MFN1 ZNF570 TMX1 CAB39 OTUD7B GDAP2
ZNF285 SLC25A32 NADK2 SMU1 ZNF501 ZBTB24 RSRC1 ZNF426 GTF2A1 TMEM64 TRAPPC13 SBNO1 CCNT1 YOD1 CEP120 LIN7C SLC4A7 DNAJA2 ZNF28 LIN54 SLC30A7 ZSCAN29 CMTR2 INTS2 ZNF623
SGMS2 ZNF568 ZNF280C CARNMT1 RAB11FIP2 OSBPL11 CHM CEPT1 CLPX TMEM260 MAK16 STXBP4 NCOA3 NAA15 ZNF268 SLC25A51 MOCS3 GTPBP10 REST PPAT BROX SDE2 PIK3C3 ZNF557 ZNF468
SRFBP1 MOSMO BBS10 ATAD1 FBXO30 ATP6V0A2 KIF3A SIKE1 DCLRE1C DCUN1D1 PCDHGB8P DNAJC16 SLC10A1 ARL6 UFM1 SLX4IP PRELID2 SENP2 CA13 EXOC8 GAN ORC2 VMA21 TMEM68 ZNF333
KRR1 ZNF841 INPP5F IMPA1 PXYLP1 STYX LEAP2 TTC17 DUSP19 ZYG11B PCDHGA1 FBXW7 PAQR3 IDE CHIC1 ZCCHC7 DDX52 HSPA13 ITCH GRPEL2 ZFAND4 NUP43 OTUD6B ITPRIPL2 WDR36
ABCD3 CEP76 SLC16A4 CPNE8 DR1 GCNT7 ANKRD42 TULP4 ZNF462 CEP43 ADNP2 RO60 OR7E162P ARF6 NAALADL2 TTL ATF2 SAR1A ZNF134 SPX EDEM3 SLC33A1 FAM171B CRPPA ZBTB11
ZC3HAV1 LYSMD1 PPP3CA ZNF772 SDCCAG8 SCAND3 GOLM2 PTPDC1 DTD2 RAP2C MANEA RAB6A NOCT TMED7 PEX11A EIF4E FAR2P1 ZNF761 ZNF229 ARB2A HACE1 CNEP1R1 VAPA PATJ ZBTB8A
POMK MAN1A2 LCA5 TOR1AIP2 MYNN PABIR1 NBEAP1 ADH6 UTP15 SEL1L PPM1K ACVR2B PHACTR3 SLC35F5 C19orf67 RAP2B LRP6 SENP5 ZNF432 ANKRD36BP1 REEP3 PDGFA NOL9 GSTO2 FBXL17
ECT2L ZNF320 AC002429.5 TTC39C ILDR2 PPP4R2 KIF3B FAM110B AC000367.1 ZNF813 CPSF2 DUS4L ZNF284 ZC3HAV1L POTEI SPATA17 CLCC1 CARMIL1 TM9SF3 POLR2M ZNF717 ACBD3 GRIN2A RC3H1 ZNF99
ZMYM4 HNF4A TTC19 RAB33B GPR157 SMIM13 ZNF674 ZNF322 SLC35F1 CDS2 ZNF286A IQCK PLAG1 RP11-629F19.1 DSEL AC006509.7 ZNF490 ABHD18 ABC13-47656900H15.1 ZNF24 RPGRIP1L CNOT7 TMEM106B FAM204A EXOSC6
FEM1A AC083899.1 ZNF329 C5orf22 RPS3AP46 ZNF12 RAD52 SOCS4 ATL2 HOMER2 BICDL2 RLIM TMEM33 PIGN RIC8B RP1-190J20.2 RP11-113I24.1 EEF1A1P31 APOOL ASXL3 SMAD5 PER2 EIF2S3 GOLIM4 PELI2
